GO term: pericentric heterochromatin formation
Species: Candida dubliniensis CD36
Database: Gene Ontology annotations
Description: The compaction of chromatin located adjacent to the CENP-A rich centromere 'central core' and characterized by methylation of histone H3K9, into heterochromatin, resulting in the repression of transcription at pericentric DNA.
Identifier: GO:0031508
Synonyms: centromere chromatin silencing; centromeric heterochromatin biosynthesis; centromeric heterochromatin formation; centromeric silencing; chromatin silencing at centromere; heterochromatic silencing at centromere
Parent terms: is a constitutive heterochromatin formation
Aspect: biological process
Evidence codes: IEA electronic annotation

Genes annotated directly (3):
- HST2 (histone deacetylase): acts upstream of or within, IEA
- HST3 (NAD-dependent histone deacetylase): acts upstream of or within, IEA
- SIN3 (transcriptional regulator): acts upstream of or within, IEA
